Euprosthenops australis: curated Gene Ontology annotations
Source: UniProt-GOA
Evidence codes: IPI physical interaction

identical protein binding (molecular function, GO:0042802)
- MaSp1 (Spidroin N-terminal domain-containing protein): enables, IPI with UniProtKB:Q05H60 PMID:20463740
